# 2-C-methyl-D-erythritol 2,4-cyclodiphosphate synthase activity

Organism: Arabidopsis thaliana
Source: Gene Ontology annotations
Aspect: molecular function
Evidence codes: IBA biological aspect of ancestor; IEA electronic annotation

Catalysis of the reaction: 4-CDP-2-C-methyl-D-erythritol 2-phosphate = 2-C-methyl-D-erythritol 2,4-cyclic diphosphate + CMP.

Genes annotated directly (1):
- ISPF (isoprenoid F): enables, IEA; IBA

Identifier: GO:0008685
Synonyms: MECP synthase activity
Parent terms: is a phosphorus-oxygen lyase activity
